T9 nucleus pulposus
Mus musculus, Alliance of Genome Resources curated wild-type expression

Identifier: EMAPA:19515
Parent terms: is a nucleus pulposus; part of T9 intervertebral disc
Aspect: anatomical structure

Genes expressed here (2):
- Cdh2 (cadherin 2): (TS23, RNA in situ) PMID:21267068
- Eif2b1 (eukaryotic translation initiation factor 2B, subunit alpha): (TS23, RNA in situ) PMID:21267068
